TBX2 (T-box transcription factor 2) (part 1 of 2)
Homo sapiens, GTRD 20.06

Method: at least one ChIP-seq meta-cluster of the factor in the promoter, -1000 to +100 bp from the transcription start site

Bound genes (6988):
AL049794.2 DENND3 USP19 SNX17 ZNF233 ENSG00000250448 IMMP2L OPRL1 SNORA70C PANK4 LINC02868 RNY1 LIMK2 BTRC ILF2 LINC03227 DNPH1 SNIP1 ENSG00000273015 TBC1D25 IKBKG RPS10-NUDT3 SRGAP2 ENSG00000255872 AC242426.2
C21orf91 NDEL1 LRFN4 TUBA1B PDS5B AL121820.2 GNAI3 TSHZ2 TFEB LRP5 TTLL5 LINC00642 OSGIN2 MEG3 CFL1P1 PEDS1-UBE2V1 SLC9A1 MAFG ZNF395 ENSG00000111850 TMED7 RGMA ASH1L TSPAN13 RPL17-C18orf32
RBM3 MEF2A AC121757.1 NPM1 CIMIP6 SNRPD1 SMIM14 TARBP2 THSD7A SNORD13 ATP5MC2 BCAN-AS2 WDFY2 ELN ENSG00000267022 BCAT1 GORASP1 IER5 MRPL36 ZNF160 POR SLC1A7 FANK1 AC068831.6 ENSG00000115239
HACD3 TUT7 RPS6 ZDHHC11 AC084082.1 VSIR TBC1D8 MIR6504 MSI2 ENSG00000223791 ENSG00000283208 LINC02875 MIR4521 EHHADH ALPK2-AS1 SIPA1 ZNF524 MGAT4C MAP2K7 RBM23 NUDT4 POLA2 RAPGEF3 WDR75 NXN
RNF32 CACNA2D2 GPX1 AFTPH CS MKRN2 AC245014.1 TIGD1 ENTPD3-AS1 PGPEP1 ZDHHC20P3 WDFY4 TRAF4 ATP5ME CDK17 SLC35G1 RNU7-127P LLPH-DT SMAD6 MICU2 ENSG00000260624 SLC27A4 JUNB SLAIN2 RALGAPA2
ENSG00000272162 AP005120.1 ZCRB1 SSBP4 GNAZ HIRA EXOC2 RSBN1L AC114928.1 KHDC1 ENSG00000234233 LNX2 ZBTB41 DUBR UBP1 SLC38A2-AS1 ACTG1 DGAT1 ZC3H4 LOC100505942 AL359317.1 PDPR NAALADL2 SNHG33 CXorf38
C1QTNF1 DHDDS AC015813.1 L3MBTL2 GREB1L-DT ENSG00000226875 LGALSL CYB5D1 DOCK5 FZD2 PDCD11 PDCD10 GPR137 COX16 PYGO1 AL022328.1 CDK4 ENSG00000235084 EFCAB13 PBX2 RANGAP1 BHLHE40-AS1 SUCO SRFBP1 KDM7A
ALG1L9P DKK2 ENSG00000267395 GPR107 SLC50A1 CHMP4B RAD52 COQ7-DT PDE8A UBR3 GTF2IRD1 AC011455.1 CEP43 EXO5 SNX29P2 MINCR TSLIG3C LINC01654 EIF6 PTBP2 ZNF134 AC092138.2 GFAP FEM1A TMEM68
AC105390.1 WDFY1 AL365205.4 NFATC2IP MYO5A MLYCD SRP72 TPMT DLGAP2 GAPVD1 CIB2 ING2 ENSG00000227487 CHIC2 ADARB1 PAM LGSN DYRK3-AS1 MAN1B1 FEM1C DCTN1 NDUFV1 LOC124909376 PPP1R9A PHOX2B-AS1
NUP50 BMF CTSB USP54 AKAP5 AL355095.1 EARS2 TMEM106B TTC33 LRRC59 MCM4 GSTM1 EVL C10orf90 ETV5 GJD4 RAB8B GNB1L DGKI CDK5RAP1 AC246787.2 DCUN1D5 GGCT ENSG00000231909 RBM17
ENSG00000231856 MRPL49 DUSP5 HYAL3 CLSTN3 GGA2 ST7-OT4 COX14 CERKL LINGO1-AS2 NPB RPL36A-HNRNPH2 TRMT1 BCL10 ZFP64 LRRFIP2 RNF19B MIR375 LOXHD1 NOC3L ABCC5 GFRA3 DNTTIP1 CCT2 FMC1
ENSG00000279220 TERF2 SP4 WDR54 KLHDC4 CHAF1A SNF8 MPC1 UBAP2 SH3PXD2B LINC02240 GPC1-AS1 ISL2 SETX ESPNL RNF38 ZFPL1 PTP4A2 PAMR1 LINC01990 ESRRG APH1B MYOM2 ENSG00000227615 LOC105369885
SLC25A15 TMEM198B VPS13C POLR2E METTL21A AC027801.3 Z94721.1 ENSG00000225511 PPP1R12B CNTLN HSF4 FMC1-LUC7L2 DHFR2 ENSG00000233203 ENSG00000267740 MYLIP ACTR10 BSG SYT2 SAMHD1 TUBB2A MEF2D C3orf86P AC009163.7 SMAD2
MSX1 AJ003147.2 NUTM2A-AS1 RESF1 RN7SKP175 SKA2 CDH13-AS2 GON7 TMEM63C RCE1 ZIM2 RNF112 CLPTM1 DPCD RETREG3 CDC34 BHLHA15 NR2F2 MARK2 WNT2B C1orf185 SCN9A CARM1 FAM204A STC1
FAM174B TRPV2 PALS1 HIBCH AP000233.1 MIR5188 MCM6 GORAB-AS1 EFNB2 RAB5C STOML1 ZNF692-DT PTTG1IP ABAT CACNG2 INVS FUBP3 AL121583.1 CUEDC1 AC069234.4 KIF21A NCKIPSD CLCN6 HOXC13 ZBTB12
YWHAZ ENSG00000188223 OSBPL11 HILPDA SNORD55 SRM CLASP1 ENSG00000261420 TRBV7-6 ARHGEF19 RHCE ENSG00000280229 LINC01260 DIAPH1-AS1 SPNS2 HCN1 HILPDA-AS1 ENSG00000235944 AQP2 PSPH MACROD1 GRM8 LOC100506444 DENND5B MRPL24
DENR GNA11 RHBDD1 CTCF PCBP3 SIX5 ENSG00000267261 ANKRD34A MELTF-AS1 GUCY1B2 CMTM7 SNRPB ENSG00000185168 PIH1D1 B4GALT5 NFATC4 KIF1B ZNF26 VCPIP1 ENSG00000261514 PUM1 SOD2 HNRNPH1 AC004803.1 CBFA2T3
CCDC14 STRADB ZNF286B RPL36A ENSG00000260430 CDK12 VAT1L FGFR4 PSMB3 RFX2 ASB16-AS1 SEC23A-AS1 ENSG00000241690 ORC4 USP7 AC114730.1 ZNF627 ZNF714 KLHL24 PPM1L LINC03014 BMS1P4 CCPG1 ENSG00000273472 ZNF566-AS1
AL135905.1 LINC00680 PKN2 ENSG00000234789 NAT14 ENSG00000063587 AC007556.1 GADD45GIP1 GNL1 ENSG00000249572 BRD8 TMEM219 DTX4 CALM3 PCMTD1 DCXR MSMP GID8 MIB1 SCAF11 GMPPA PRUNE2 HTR3B ELP3 PLCD1
PPP5D1P METRNL G3BP1 RNU6-494P KIAA1143 TKT TRAJ3 ENSG00000233529 LRRC75B ENSG00000225981 LRP2BP ENGASE ENSG00000276805 RBSN ENSG00000274709 ARHGAP28 ENSG00000282870 PPP2R5B SPPL3 ENSG00000233797 SMG6 PHLDB1 LINC01902 NUP85 CRK
NOP58 KANSL1 LOXL2-AS1 ENSG00000236352 CRMP1 ENSG00000272662 AC004156.1 NAMPT-AS1 FAN1 EIF3H LDHA ONECUT2 TSLIG1 MCUB ERVK3-1 ETFA ITM2C BTBD3 C11orf98 BRAP AC005332.4 TRMU UQCRFS1-DT THEM6 ANKRD24
Z98752.4 PCSK4 PIEZO1 RPL3 GINS4 ENSG00000227589 TDRKH-AS1 CNBP SMU1 ZFP91 ENSG00000245750 TMEM39A SUGCT-AS1 TRAM1 ZNF594 NUP155 PIK3C2B GRIK2 NUP205 AC110769.2 PPP6R1 ZBTB18 SNRK CDH22 RECQL
MCU PRKCSH SLC38A4-AS1 MAB21L3 C8orf44 FOSB CIAO3 AC124067.2 MIR4269 RPS18P7 CRYBG3 RN7SL329P PCTP ENSG00000111671 COXFA4L3 EYA1 TRNT1 OBI1-AS1 ROM1 ENSG00000231916 MTR UBE2F S100A1 EZH2 BRD9
PIWIL4-AS1 ENSG00000262560 TLR7 TOMM6 MYO1D MPND VSTM4 ISG20L2 UBE2O SNCB STXBP1 CPEB1 POLR2C SENP5 AMN1 SEMA3A NRG1 TBX3 LINC01547 RAC2 SRR UBR5 RIOK3 ENSG00000264057 ST7L
RHOB DYNLT2 KCNIP2-AS1 IFT20 PEX11B SNORD54 ZNF783 GSTP1 LINC01264 NUP50-DT BACC1 SDHAP2 SLC35A4 SLC39A8 ENSG00000236527 FBXO15 ARPIN-AP3S2 SYNPO TAF1B UBR7 TNS3 CDCA3 ENSG00000203441 ABCC4 LPGAT1-AS1
NOC2L ENSG00000278013 EXT1 TPST2 ZNF503-AS2 TFRC ZEB2 LLPH ENSG00000259409 SNX27 DR1 SESN2 DNAH10 ENSG00000267905 RPL17P45 PARN VPS53 CYB561 MIR7-3HG ENSG00000235151 PSMA3 PXN-AS1 CLK1 EPN1 RIMKLB
ENSG00000215237 PNP ENSG00000223635 PDPR2P KANSL1-AS1 ZSWIM9 ZBED11 CNOT6 CDIPT ENSG00000198948 ENSG00000251291 BCAS3 TOMM34 FAAP20 RPS29 PLPBP MRPS33 FRAT2 LOC101927798 HEY1 KIAA1217 PCDH7 RNF138 PDE4D-AS1 GLIPR2
ACTN4 SGK1 FAM219A RPL23AP79 FADS1 PES1 RAD1 ZFP36L2 SLC7A2 SIRT6 VPS13D DIPK1A SNHG8 ZNF605 NUSAP1 CNOT12 ENSG00000263958 HECTD1 MTMR10 DYNC1I2 TMEM70 PAFAH1B1 CIMIP2C HES6 MRPL18
SPAG9 GET4 ENSG00000276089 P2RY6 KYAT3 ENSG00000140650 PPCDC ADGRL2 ZMIZ1 CCBE1 ARHGAP32 PER3 CDC42SE1 TMUB2 TENT4A H1-4 SPATA12 SLC12A6 POFUT2 PUS7L SSR4P1 DYNLT1 NAA50P2 ATP6V1A SNCAIP
ICE1 BAZ2A TSNARE1 PLEKHA5 RHPN1 LAMTOR2 BLTP1 RARA TAF3 GPRC5A BOLA3 FAM13A JMJD8 RAB5A MIR9-3HG NDE1 MIR4273 ENSG00000279407 TEAD1 CZIB-DT ENSG00000267280 TCP1 NCAM2 ENSG00000267552 Z93241.1
PRPF38A RPL23AP82 SEMA3F ENSG00000182621 VPS51 AL645939.4 ATP13A1 SERINC4 RNF166 TMEM222 SLC25A19 NEUROG2 GJC2 TRIB2 USP49 TIMP2 TBXAS1 VPS26C JCAD PLEKHM3 ENSG00000248235 HUS1 DOT1L SMPD3 TOX
CSRNP2 CALR SH2D4B CRABP2 MRPL3 H4C2 RNVU1-34 COMT ELOVL1 ISL1-DT SS18L2 CLPB UBE2J1 MFHAS1 MAML1 ENSG00000243193 NUMBL RAET1K NUDT17 TMEM101 MSL1 ZNF3 ACAD9 MLX CCDC169
JAKMIP2 ENSG00000255427 RNU6-67P ENTPD8 PSMA6 GATA3 ENSG00000251675 CRY2 USP9X NUDT13 PM20D1 NT5C SORCS1 SNRNP40 KIFC2 SMIM10L1 SLC35A1 MAP3K9-DT PSD3 SDC4 YWHAG GNAI1 CORO2A ENSG00000238045 CNTNAP2
IGFL4 APOO SRPRA SETD6 ZZZ3 MIR1245B TP53BP1 HBS1L ENSG00000196951 SNORD118 DCAF17 ANKRD13B BTAF1 TLCD3B UVRAG IFT52 MIR130AHG ZNF227 BARD1 NR1D2 SLC22A4 ENSG00000196295 DOK1 ATP2A2 SLC38A2
SCML4 AC134682.1 LINC01273 CCDC57 THAP12 RCL1 RGS14 GADD45A AZI2 P2RY12 VPS4A METTL8 MARCHF7 LIAT1 ZNF576 CARD10 CDH19 EML6 SERTAD4 GRN AC008705.2 NCAM1 OSBPL9 LYPD6B UBE2Z
MAFA HDAC11-AS1 RASL11B DNAJB5-DT KCTD1 MTCP1 PNRC1-DT TUBA1A APBB2 CCDC122 NHERF2 DHX9 TRAJ25 CLCN4 RPL23AP94 COPS4 C4orf33 SMPD2 TTC7A SPACA9 PLPP4 EPC1 PKD1 ENSG00000253912 AL136982.7
RBFA ENSG00000250159 PCGF1 PRKAB2 UBAP2L KHNYN MASTL KCNJ12 SNORD49A CPOX PDCD5 DOHH SEPTIN11 TRAIP AC084262.1 KCND1 CENPBD1P CFAP418 ZNF213-AS1 MIR3180-5 ZNF252P-AS1 CCNO-DT CFAP251 SCMH1 ENSG00000261485
MTUS1 CDC25B FBXL19 STX12 CCDC150 PPP1CB MALAT1 RAPGEFL1 CEP131 UBASH3B TRAJ21 DVL2 LARGE1 SLC12A8 LUZP1 POMGNT2 PDLIM2 MILIP ZBED4 LOC105374655 CEP83-DT ACOX1 AC109464.2 MIR3678 MTCH2
SHOC2 ENSG00000228340 RFC4 OBSCN-AS1 KIAA1549 MAP1A TRMT2A DSC2 AP3M2 PKMYT1 IBA57-DT WWP2 YWHAE ENSG00000283245 TMEM259 VCL ZNRF3 RNU7-27P KCTD15 BBC3 SEMA4F PPP6C ZNF280C GS1-278J22.2 ARL8B
MARCHF6 SPPL2B SPIN1 RNF216 ATXN2L RN7SL258P ELL3 ENSG00000228015 SCLY DYDC1 MDM2 ARFGEF2 AUP1 E2F2 KIF11 ENSG00000251537 NOL4 H2BC5 ENSG00000218226 MGST3 DPH5-DT FLT3LG LZTFL1 DYNC2H1 ENSG00000226756
SLC16A10 DDX23 FGF19 ARID2 ENSG00000259799 ENSG00000204060 NEK8 ZNF239 AP001107.2 MIR3667 VLDLR-AS1 STX10 ZMYM6 NDUFS6 TMEM132A IDH3A AP003119.3 RAB3C MHENCR USB1 NKILA LOC107984643 PARP1 ZNF263 ZBTB40
SUDS3 COXFA4L2 UBTD1 ALKBH3 TMEM65 TIMM8B ARV1 SLC60A2-DT SREBF1 HDAC2 SLC19A2 SLC35B4 PACRG EXOSC2 GRHL3 AC016556.1 DUS1L MIF PLXND1 SLC3A2 DNM1 LHFPL5 CXXC4-AS1 BANF1 ENSG00000156273
SLC9A3-OT1 ZNF280B TCAF1 HCN3 BOLA1 TAF1C ASS1 TNNT1 PAIP1 ANXA11 ATP8B2 FBXO11 AC124069.1 PNPT1 ENSG00000275198 PAIP2 GLS MIEF1 ENSG00000258658 WTAP TP53INP2 SNHG17 SOX6 ERLIN2 CARMIL2
RBM42 MIF4GD LYSMD4 HACE1 TRAPPC1 PDE4A SCAMP4 NEK9 LINC00957 TRAF7 PDLIM5 AC107373.2 RNF34 CDK2AP1 GATC FBXO3 CDH12 HSD17B12 HSPE1 XPNPEP3 BOLA3-DT ENSG00000227036 MIR1206 TSFM CELSR2
C2orf92 EEF1B2 RHOT2 CCP110 ENSG00000224235 CT62 DST ENSG00000279781 AL034548.1 ZNF780B ASPSCR1 MIR4670 GCLM COX6A1 AC025262.1 AGAP1 TSEN34 NUP58 MIR1302-3 TOX3 FASTK SRGAP3 KIF16B STRADA ADSS2
PPP1R18 USP39 CCDC43 HAPSTR1 BBS1 ANKDD1B RTL10 AL512598.1 GIP PPP1R13L ENSG00000228201 PCDH15 LPCAT2 DLX6 TOMM22 ENSG00000259467 CEP120 AC000035.1 DIMT1 IPO4 TARID CNBD2 C7orf25 AC001226.1 RBM25
GFOD2 MIR153-1 CHMP6 LMNB1-DT PARM1 CEP164 SPATS2L FAM163B UCHL5 PLIN5 BRD4 ENSG00000235128 SNX14 DNAJB4 SLC39A6 GNL3 KRT19P2 PPP1R2 URAHP MORF4L1 DCAF12 AL592431.2 ENSG00000275634 ADAMTS20 AC131254.2
SYNRG MYT1 TRAJ28 CALM1 GCH1 GPX4 RNF4 AC067930.1 ENSG00000273154 CACFD1 AC010768.2 WRN GPR6 CPE TUBA3FP FAM53B H3P17 ENSG00000230185 AC144831.1 ENSG00000283623 TSPAN3 XNDC1N AMACR H3C5P TCOF1
ENSG00000283156 ZNF75D GLUD1 XRCC3 THY1 HDDC3 SLC6A9 ZNF773 PCBP4 DBX1 GPBP1L1 AC079385.3 CDC20B PRDM16 MACROD2 GDF9 AC026688.2 PNPLA6 B4GALT4 TRIM62 EBLN3P MFSD11 ACVR1B DISP3 PRG2
AC084018.1 DNAI1 SRP68 GDPD1 CPT1A TRIM25 RPL19P11 GABRB3 CRHR1 IDH3G UBL4A AP1M1 ENSG00000227492 TRIM37 LIN28B-AS1 RMI1 ITPKA SSRP1 WDR74 RPL29P29 CDKN1B ZFPM2 KCTD21-AS1 ERMAP MRPL38
RASGRF1 NR2F2-AS1 TSPAN33 LIN7A TRBV6-7 CD300LG PRMT5 LINC01585 SRGAP1 PIN1-DT EDF1 ELOA ENSG00000267048 ZSCAN2 CCDC28A ENSG00000244153 SBDSP1 COMMD2 AP3B1 MLLT3 METTL9 TTPAL ZNF329 EPHB2 ZNF585B
TP73 PPAN-P2RY11 SH3BP1 CSRNP1 ALDH2 ACOT11 LOC105370532 RFX7 FARSB RN7SL749P CFL1 CTH ENSG00000272172 ZSCAN26 MOV10L1 HYAL4 MAD1L1 IL1R1 SPR TAF12 SLC41A1 UBE2Q1 AP003717.1 MIR762HG SMG8
ATG12 NBEA ENSG00000234814 TPR TMEM147-AS1 TRIOBP CRISPLD1 ZFTRAF1 ZNF280D GHRHR CNOT7 SNORA16A CATSPERG TRAJ32 DIPK1B ITCH ZNF337-AS1 MTRES1 TIGD3 ENSG00000130703 AC008764.6 SMIM29 PTOV1-AS1 EIF3J PLXNC1
TTC16 RAD9A SLC33A2 ENSG00000254010 CCDC34 RRM2 KCNC4-DT CCNG2 DCPS CEP76 ANKRD13A AC010745.2 RPL5 ATP5MF-PTCD1 ENSG00000248949 BRIX1 LINC01619 ENSG00000227854 ENSG00000263125 TRIQK SMPD1 IRAK1BP1 ENSG00000258754 TTC19 GLT8D2
RAB11FIP2 TBL1X POLD1 PEX26 RAB2A TMEM33 DDB2 TMUB1 POP1 SMIM12 ZC3H6 PIM3 AL049874.3 MIR4512 NRAS MAPK8IP3 SCAT8 USP4 RNF185 SESN1 DHCR7 PTPN18 TRAJ20 ATG9B ENSG00000272523
CCDC85C YME1L1 PPARGC1B ATP2B1 TPPP3 PHAF1 PBX3 OSCAR SVOPL ACBD4 ENHO SOD1 CHML AFG3L1P AFAP1L1 ENSG00000271888 TTYH3 DDX41 ENSG00000224505 ZNF425 AHI1-DT SPIDR HLA-DMA CDC16 NOL11
BANP NLRC5 EDRF1-DT EYS LRRC37A3 MTCO1P47 TLE1-DT AC007834.1 BMP7 SOX9-AS1 TMEM250 RTL8C AL160006.1 CAPN10-DT CHGA ZNF232-AS1 MIR4308 AMZ1 LINC01554 PAXBP1-AS1 NUP42 IRGQ PRMT3 RPL18 AAGAB
ARHGEF10L SYN1 ZNF222 ZBTB3 GNPTAB FOXRED1 AC004837.2 LZTR1 CD68 AJAP1 GRK3-AS1 SNX22 ENSG00000250654 NUDT18 ZNF174 ENSG00000168852 THAP5 RPS15 SQSTM1 KLC2 SLC4A8-AS1 LRCH1 TMBIM6 GLCE TRIM27
AC084125.1 FAM228B CCT4 AC087235.2 TIMCC CDK5 ANKH SPRYD4 ENSG00000283023 MIR550A3 MCFD2 UBA52 DCPH1 C14orf93 LINC00967 STK17A ENSG00000271991 PLEKHA1 TFAP2B PRCD AC130710.1 ESYT3 NOD1 MAPK8IP1 MANF
RFESD TUBA4A PAFAH2 FAM21EP TLN1 MGP JAKMIP1-DT ENSG00000277108 ABRAXAS1 HEATR5A-DT GMFB NGFR MFSD2B LOC124900246 DHRS2 RPL26L1 PSMC4 ENSG00000220831 ENSG00000220804 MRO FUT8 CATSPERE MAPK1IP1L CBLN3 ARNT
AC068057.1 LDB1 MIR3912 MTF1 POLR1HASP GFPT1 WWOX AFF4-DT WEE1 SLC7A11 CCDC7 ADRA1D RAD23A PDE5A RCHY1 GHRH PBX1-AS1 HOXA10-HOXA9 GPN3 MAPRE3 RB1CC1 AL157392.3 CRAMP1 AGBL4 RARG
DNAJC18 PRKDC DPY19L3 AC097639.1 ABHD12 TGS1 UBR1 PTP4A3 RASIP1 BCCIP GGACT ATP1B3 EIF4A1 PRAG1 ST6GALNAC4 ENSG00000226864 IDH1 HYAL2 ENSG00000272888 TMEM41A AC021016.3 ELP2 MTERF3 SYNGR2 BMAL2
NPHP4 PDCD6 IFT25 OTUD4 LIPE AL354919.2 RNY1P5 VEZF1 GAS6 MECOM CDC40 BOC ENSG00000267452 DHRS12 RPL37 C2 MAPKAPK3 SEMA6B HIKESHI CIAO2A NME2 ZFP62 AC025031.4 PPP1CA RPL29
ANAPC11 NECAP2 FAM161A ZNF143-AS1 ANKRD65 AP1B1 DLGAP4-AS1 GMDS KLLN EIF2B3 KBTBD2 KATNA1 STAG3L5P LINC02693 AC005696.1 POLR3C ZW10 ZNF584 ENSG00000257303 NRSN2 EXOC4 SRF ZC3H13 NRP1 ARF1
TIMM50 CIZ1 FNBP4 TBCCD1 ATIC TMEM126A CHTF8 CANX ZDHHC1 KHK PITPNM3 MARCHF10 AC067750.1 TRAJ50 AC124067.1 ZNF589 AL359710.1 LGALS1 TOB1 CASC11 HIBADH ABTB2 SH3BGRL2 SPECC1 ENSG00000268858
PHOX2B BSN-DT KCTD11 ATP6V0D1-DT CSRP1 GPLD1 ENSG00000279049 HGF DENND11 TPD52 PNKD UHMK1 SLCO3A1 PTPN1 MEIG1 ZNF487 ENSG00000272410 LOXL1-AS1 ENSG00000232983 CANT1 ARHGAP24 MFSD8 LINC02863 MDK ENSG00000261147
SEC23A RDX ATAD3A P4HTM LYL1 POLE TM4SF19-AS1 SESN3 RHOBTB1 KCTD17 DNM3 PLOD2 ENSG00000257488 FOCAD-AS1 ALAS1 RNU4-2 MEIS1 AC020765.2 UBAC1 CCNL2 AC104506.1 CGB2 CCDC9 ATP6V0A1 GPI
FDXR C3orf38 ELK1 P3R3URF WWC1 TAF1D EIF2B5 AC106754.1 NFS1 BMPR1A PHF23 NEAT1 EIF4E1B CACYBP METRN MYOD1 ZNF37A BCAR1 MIR3190 PA2G4 TLX3 NAXD TTLL7 ZNF750 DBIL5P
SNX18 SNHG31 ANKRD6 LMTK1 MELTF KDM4D AL031280.1 SNORA24 PSMD8 ENSG00000231160 FAM234A USP33 SLC51B CSTF1 ICMT MCAT JMJD1C INO80 PTEN MAP9 ANGPT2 CCNT1 ZBTB6 ENSG00000229947 AL360014.1
AC010997.3 AC133552.5 TRIM59-IFT80 TMEM121 EDRF1 ARL14EP DHX35 ENSG00000224311 ENSG00000251304 PPM1D TP53I11 DIXDC1 TAOK3 ZNF526 NFIB RPS6KB2 ZC3H18 LYSMD1 ORAI3 PPIL6 TRIP13 APC2 MRPS2 NEDD8-MDP1 SBDS
KMT5C SFXN3 OSBP2 TOMM6P1 CTTN SCMH1-DT EIF2B4 MACO1 LFNG VARS2 THOC5 PXYLP1 TPM3P9 COBLL1 RN7SKP43 LINC00856 MIR759 MINDY2 TPCN1 HAS2-AS1 ODR4 AC015726.2 EIF4H PLB1 PROKR1
METAP1D MYO19 SATB1 SCARB2 TMEM14A WIPI1 ANK2 SLC38A7 ENSG00000283352 AL360012.1 COLEC11 ALG6 KDM4C RABGGTA DRAM2 H3C12 LLGL2 KPNA5 AC023115.1 TOB1-AS1 SPATA2L BTLA NUDCD3 ULK2 ENSG00000261067
CDT1 PTGER1 LINC01132 KNSTRN APLF RAP1B DNPEP-AS1 CCDC62 ENSG00000256904 DAB1 P2RX6 ENSG00000250634 SNX5 GNPTG L3MBTL1 PTPN13 PCDH10 LRRC17 STOM ENSG00000268889 TRAF3IP2-AS1 LRRC28 DEXI MIOX ZNF10
DDR1 AP000317.1 PREX1 MRPL14 PSENEN C7orf57 TMED4 AC084018.2 SPMAP2L VWC2L-IT1 MIR5695 IER5L IQSEC1 IQCC CHUK ERGIC2 CLTC ALDOA MATN2 CREBL2 RNF139 RPLP0 KBTBD8 POMT1 SKIDA1
HSF1 MCM2 CD200R1 AC010280.1 AC025280.1 LINC02002 LOC105371062 ATP5F1A PRR14 ENSG00000206417 PRDM10 PC TNKS2 DMAP1 ENSG00000259826 LMBRD1 DOCK3 H3-3B RPL13 COL1A2 MITF MYSM1 FBXO31 SHC1 ZNF25-DT
CERT1 FNTA MAST1 ENSG00000276784 C3orf80 LOC100507250 AC078880.4 PRKCZ ENSG00000120709 VWA3A ENSG00000215878 OSBPL6 RAB11B-AS1 SPTBN1 CASP6 SDF4 CBX2 DGUOK MIR3913-1 MAK16 LOC400622 CXXC1 CUL5 ENSG00000176124 SPACA6
PLK3 UBE2V1 USP13 NAA25 SYF2 DOK4 IPO11 CDKN1A PARL AL353771.1 NEU1 LINC02321 FAIM DENND1A ENSG00000269145 AVL9 ENSG00000228327 DKK3 SNORD104 GUSB IL19 SNRPB2 VMP1 GPR146 SLC30A6-DT
CXXC4 WDR47 BTBD1 FAM162A OTUB1 TPM3 CNST TEDC1 PRAF2 PTRH2 AKAP1 AL138731.1 FGGY ENSG00000274430 MYDGF AC139530.1 VWA5B1 ENSG00000261215 PSMD1 AL133343.1 ENSG00000279886 SUSD1 MAGI2 MRPS28 USP45
ZNF503 PRKAA1 Y_RNA PTPRN CAAP1 S100A16 LIN54 EED CPLANE1 RAB11FIP1 AF067845.5 DENND4B MICAL1 TACC2 GTF3C6 RBMXL1 EIF4G3 PEX5L SUGT1-DT FBXW11 SCHIP1 CCND1 MAP6 ABHD1 TMEM127
ABCF3 STARD4 RCOR2 RAD51C ENSG00000111780 INTS10 ENSG00000259753 WASHC2A MIR1538 SLC60A2 RPL22L1 TMEM201 PDCD2 ENSG00000145979 NUDT1 LINC01625 SEZ6 USP28 AC010504.1 NIT2 REL-DT EAPP THAP1 NSA2 C4orf36
ANKRD54 RCC1 EIF1 C19orf44 CORO1B ENSG00000229970 EP300 GXYLT1 LOC105379109 BACH2 ENSG00000252139 AC087565.2 STAG2 ALDH3A2 ALG12 EHBP1 AGBL5 TARS1 ENSG00000265883 AC125603.1 NRF1 OST4 ITPK1 ENSG00000270775 ZNF250
MTSS1 AKIRIN1 FLVCR1-DT FA2H KCNIP4 NCOA1 NANP CCDC90B LSM14B DYDC2 TMEM263-DT ZNF503-AS1 NUP93-DT PIGH ENSG00000275387 CIP2A TTLL4 AC015912.3 PRELID1 GAB2 AURKAIP1 AL358613.2 FSBP MAP4K1 GTSE1-DT
AC099788.1 TRIM36 ASXL2 ZNF805 RAB21 COQ7 ENSG00000279363 ENSG00000280354 RNY4P18 RO60 ARL5B RNU6-9 MTARC1 AC005229.4 AC062004.1 MYO1B DPH5 KBTBD7 COLQ ARL17B VWA1 RASGRP3 STXBP4 BAX SLC4A1AP
ENSG00000225264 CCDC149 NFIC PRDX5 PDE9A ZNF333 CDKL2 STON2 SLC39A7 SON SARAF TXNRD2 PACS1 WDR35 WDR20 PPP2R1A ENSG00000228323 CDC42EP3 ENTPD7 NCK1-DT RPL21P65 PCBP2 DUSP7 PRMT9 PIERCE2
TLE2 TNKS2-DT ARHGEF39 AC018653.1 SGO2 RNF103-CHMP3 LINC01629 CAPN5 PDF AAMP IRF2 ARPC4-TTLL3 ENSG00000275038 KDM4B HEBP2 AL592431.1 ADGRL1-AS1 TRIM59 CLCN3 PDK1 FGFR2 CDCA8 DIS3L EFCAB6 ENSG00000245526
GAA ENSG00000246877 AKAP13 NOLC1 GRK3 ATP11A FHIP1B JAK1 MORN1 LINC02777 RNASEH2A IL17D AHCTF1 SGPP1 SS18L1 SIGIRR TBC1D5 ENSG00000199218 NTAN1 FKBP2 PGF SMAD1 GALK2 SRSF12 CAST
NDUFC1 PRPF18 ENSG00000225510 SDCCAG8 AL451085.1 SNORA50C CHST11 SMOC1 RNF8 AD000671.3 RNU5E-6P ZNF414 SLC5A6 ZBTB42 NHP2 MIGA1 BAK1 AC004870.4 NUDT16 LINC02056 GLTP MLXIP CADM2 KXD1 SIRT2
ZNF219 RPSAP31 CBX1 STIL ENSG00000204709 LARP4B H2BC15 DHDH PMS2 COQ10B FBF1 RAB3D RAB37 DDX24 PROSER2-AS1 SEL1L NCAM1-AS2 HSD17B8 DAZAP2 FASTKD4 PELI1 KIAA1958 MAFK NAA50 MBD5
LINC00629 SCARNA17 BEND4 RNA5SP146 RPS10P22 TCTN3 PHKB ENSG00000250929 ENSG00000255513 XTBD1 APBB3 CHADL ENSG00000233937 LINC01833 DPH6 ACP3 NKAIN1 MIR4759 ZNF555 AOPEP FKBP4 FBXO25 PITRM1 TEX264 PEX5
AC111152.2 ABCB10 FCHSD1 ZNF513 GNB4 ENSG00000259929 BMS1P4-AGAP5 KLHL27 LAMA3 HMGB1 ENSG00000206828 LOC102723324 KIF18A ENSG00000271002 ENSG00000233484 GPRC5C FBXL5 WDPCP NHLRC3 SHROOM1 CENPT AC233992.3 ENSG00000224128 PGRMC2 MFSD12
DLL1 MAPRE2 PEAR1 CATSPER2P1 SMIM20 ANXA6 KRTAP5-AS1 PIK3R2 VTCN1 EMG1 LSM5 ENSG00000239523 VDAC1 LINC00373 LINC00886 KIF3A PDIA4 PMEPA1 SGK2 LOC105377329 NAGLU PPA1 WEE2-AS1 SHCBP1 WDR90
SLC25A40 RB1 DLEC1 SLC7A5 ADRA2A PPP4R3A MGRN1 TSPAN15 MB TLCD1 ENY2 SCN1A RAI14 DOCK2 SCUBE1-AS1 NFKB2 USP40 PPP1R11 ICMT-DT ZCCHC4 PLD3 ENSG00000271855 EXD3 DHX40 ZNF41
SEC22B SUFU LMNA LINC01762 RBMS3-AS2 ZIK1 CPT2 RPH3AL ZNF674-AS1 MACF1 GDF6 HOXD8 SLC12A5-AS1 PARP4 WDTC1 QSOX2 PDE7A AC243585.2 ENPP1 PPARD CENPO ADCY1 NIPAL3 AC118553.1 PARM1-AS1
SLC16A7 PDGFD PLEC RAPGEF1 NKD1 TRGV9 ZNF579 WDHD1 DVL3 RPL23AP5 SPRY2 IKZF5 ZNF354A ZCCHC8 FAM216A CINP SKI CTU2 PRKAR2A-AS1 ALKBH8 DEFB130A ENSG00000224647 AC090844.2 CNP ENSG00000282836
CIAO1 HSPD1 STRIP1 AGFG1 PRR11 POLA1 RNF213 RTN4R PGS1 SNAPC1 AC108516.1 MRPL12 RBM48 ENSG00000230138 ENSG00000273155 MRPS30 SRRM3 SNHG12 GMPR2 APCDD1L-DT PPP1R3C CLCNKB LINC01623 GGT1 ENSG00000277496
CHKA HRK MGME1 BRSK1 LOC107986448 RPA3 LIN37 UGDH-AS1 PRPF39 SLN PLCB3 LBHD1 POLR2H GIT1 LGR5 PPP1R12C THTPA NFKBID DLX4 SPEN DDX11L10 MYO7A ZNF335 AC068418.1 DPP3
FAM120A RNF141 AC079336.1 AC087239.1 TMT1A PYY SFTA2 AL442128.2 CA12 PLBD1-AS1 SOX2-OT ISCU MBTD1 ISCA1 MIMT1 AC010907.2 ABCB8 ZFR EPCAM RAI1 ATG4B H3-3A RER1 B3GNT4 CLU
ENSG00000272916 YIPF2 ANXA2 SDHB CRCP CFAP97 SCUBE1 ZBTB1 CCDC159 MAST2 SLC25A44 TRAK1 KITLG SLC25A22 DNAJC5 AL512306.3 PRKACB LRRC4C TEX14 MIR6781 POLD3 CALCA MICOS13 RPL35A CAB39L
ZMAT4 SRP14-DT ACSS3 EPS8 EVI5L PRKAB1 ENSG00000239218 CAMK2A FASTKD5 GRIP1 GFUS LTN1 RPS26 C16orf86 UBE2T RALGAPB DHTKD1 RCBTB2 SNX6 NRBP1 PRDX1 SLC68A1 RCC2 WNT3 RNA5SP178
PABPC4 PPFIA2 EXTL3-AS1 TBL3 STX4 PPEF1 RANBP3 LOC100128079 WWC2 ACER3 SART1 VPS54 ENSG00000233672 MIR3928 HAUS1 ADGRL1 SUSD3 FBXW9 FEV ALG3 TAF9 ZNF184 TGIF2 LOC101929566 EPHB3
NRXN2 ENSG00000225880 ZNF692 AC093523.1 MXRA7 CPNE8 SETDB2 RNY1P9 AGTRAP TRIM35 ENSG00000228027 TXNRD1 ENSG00000258793 ENSG00000267475 USP42 UBE2M CNOT3 WNK1 ACTN1 ZNF140 ATG101 ENSG00000105889 PYGM U2SURP BCAP31
FABP3 CFAP210 TMEM260 FLJ33534 ENSG00000226843 RBBP9 CYC1 ENSG00000276302 HMGB3P22 TUSC1 LRP12 EPOR AK5 ZNF790-AS1 MIX23 FAU ENSG00000196741 NKAP TTLL11 CDC25C BICD2 LOC101927344 OTUD6B LPIN2 SLC25A6
IFRD1 ENSG00000215447 SMYD3-AS1 TAF13 ENSG00000250984 ENSG00000279427 ENSG00000260498 MAN1B1-DT TOR1A ZNF331 UGCG ACYP2 AL020997.2 PLCXD2 NOX4 KIF2C UBE3D ZSWIM8 AL031665.2 TMEM200B ADCYAP1R1 AC074011.1 DPY19L3-DT NT5DC2 AC008738.1
EIF3L ACTB IMPACT TSSC4 SEC14L1 ELOVL6 PPCS ASAP2 AC023794.5 LRATD1 ATRAID FILIP1L SLC2A8 ECI1 TTC39A SNHG19 MYLK3 TKFC NUDT3 RGS16 LBX2 MYL5 TPP1 PELO-AS1 LOC124901405
TMEM60 ARFGEF1 ZCWPW2 PLBD1 ADD3-AS1 SVOP ENSG00000273184 AL591848.3 TRAV13-2 AC243571.2 SYT14 TOM1L2 ADPRM ANKRD50 MCC TMX4 ATP6V1B1 ENSG00000224277 PMS1 ENSG00000269388 LOC124905258 TUFM KIF6 TRIM45 DEDD2
ICA1 LPGAT1 LOC101927702 PRPF8 TMEM92 PHTF2 OGA C1orf52 XKR9 ZFYVE28 CDYL-AS1 SLC25A35 ALKBH2 CACNB3 SERINC3 MARK4 ZNRD2 LRRC42 POC5 ATP5PB LIMCH1 ENSG00000234509 DAXX ZSCAN32 SLC6A19
ENSG00000272894 NRAV ARK2N MRNIP ABHD14B AHSA1 RSPH14 VMAC CPLX1 LSM1 NPC1L1 ENSG00000260342 SPECC1L ATP5MF VPS37A HCFC2 SLC35A3 RARS1 ZNF444 AC080129.1 MRPS26 PALLD TOPBP1 SLC48A1 NAA38
H2BC4 HEXIM2 R3HDM2-DT DRG2 TIPIN PIGBOS1 FAR1 ANKRD18B BSDC1 AL590787.1 ADCY9 GOLGA5 ICA1L DIS3L2 ARHGEF16 ENSG00000260572 CCT6P3 RPS17 GYG1 UIMC1 SNRPE GOLGA8A MPC2 HES1 AL358473.1
FH ENTPD6 LTBP4 USP53 ENSG00000258186 TSPAN14 BLOC1S2 MMP17 AC011815.1 REXO5 SMYD5 GALM DNHD1 DLG2 FAM131B-AS2 PBK DESI2 TPD52L2 TMEM208 SLC17A2 ENSG00000272645 ENSG00000272104 PDIA3 MRM1 SFXN4
NUDCD1 GAMT FOXRED2 TUBGCP6 KDM7A-DT ZNF721 MAMDC2 MIR6853 BTBD2 ROR1-AS1 TBC1D9 UNG ABCA5 ENSG00000228274 ADD3 CHRNB4 PAFAH1B3 AC005837.4 RNVU1-28 WARS1 MFN1 KLHL8 DNAJC14 ZNF235 AC072062.1
RAB39A TRIR RLF RNA5SP213 SNORD58B PLEKHJ1 AF111167.1 HNRNPL MED12L KRABD3 DENND6A AMN1-AS1 NACA GTF2E2 GSTCD SMUG1 ZNF195 SETD5 ENSG00000267174 ILF3-DT OGG1 ENSG00000273571 TRIM26 NAMPT CPNE4
LOC105373757 ADGRV1 AL390066.1 MYO18A CALD1 KRT7 CFAP68 BICD1 CRTC1 AC051619.4 FAM76A ARFRP1 AC011445.2 GDF5 CDC37 MAN2A2 CTNNBL1 OMA1 HOOK2 RIC8B HADHB SLC9A9 SET VPS26BP1 SAP30L
ENSG00000154874 LOC124902076 ZNF736 C11orf21 TMEM205 PLGRKT CCDC40 SLC35E2B AL035420.3 C6orf89 MIR181B1 UQCC3 ZKSCAN8 KATNBL1 ENSG00000279593 SUCNR1 ENSG00000214347 LRRC20 NBPF9 MSH2 EBF3 ENSG00000166848 PPM1N SNX25 MYRIP
ENSG00000205105 STX16 LINC02014 KLHL25P1 PRMT5-DT CNTNAP1 TTK SCN3B SRSF9 CBFA2T2 PHPT1 BPNT1 CDC6 RN7SL473P ENSG00000233491 ENSG00000255371 DNAJC27-AS1 AC073050.1 CSTF3-DT MIR4672 PSMD6 SYNE4 AC108136.1 CIAPIN1 CTSF
BRD1 LOC105371597 IGSF9 ASB7 EIF1B AMOTL1 CPSF4 LINC02044 LILRB3 ZBTB48 GPR4 LDLR SRP9 ENSG00000248092 SRRM4 GART DDX47 ABCA3 MIR100HG SLC11A2 ATG5 SIPA1L3 RIPOR1 PTMS TMEM119
ZSWIM7 MAP2K6 TSC22D2 COMTD1 ENSG00000270024 PSMD7 LIN9 KRT15 TMC2 MIR7702 ENSG00000255234 OSBPL1A RTL9 EXD1 NIPSNAP2 LOC102724023 LOC105376174 PRIMA1 FOXJ3 BNIP1 NECTIN3 PACSIN2 AC100835.1 ADAMTS7P3 NMT1
DIRC3 AC023421.2 DUSP8 PKIB ATN1 IPO13 GFM1 ENSG00000151327 RAB3IL1 RANBP17 FPGS GPBAR1 PIP4P2 MAP2K3 SWT1 MIR4999 PTOV1 IGF2BP1 DYNLT2B HHAT HLTF MAPK10 ITGAV AACS TGDS
AC034102.3 ENSG00000275613 FADD HNRNPUL2 SNHG29 AC091271.1 AQP11 NCOA5 RPL27A REL EME2 ST3GAL2 ENSG00000248275 ENSG00000279450 HDAC9 HID1 PELI3 PROSER1 EIF4B LOC730668 PCLO NUP54 ZDHHC21 GSE1-AS1 WRAP73
LOC101929408 GRHPR ZNF70 ZNHIT2 DEPDC1B AK6 SLC26A6 SATB2-AS1 LINC02317 RPLP1 LUCAT1 SYBU AP2M1 PRKAG1 AFF1 ST7-AS1 RFTN1 GEMIN2 POLR1F ENSG00000205534 ZNF410 PPME1 PARVG CCT8 KAT5
ATPAF2 ENSG00000246889 SOX11 AL513304.1 SLC25A39 TBKBP1 MDP1 AC002101.1 LOC105371430 VDAC3 FAM43A LINC02980 DNAJB5 ATP9B ENSG00000260404 CTDNEP1 MYT1L ENSG00000279584 AL160313.1 RNU5A-8P MIR4525 ARMC9 NEURL4 ACADSB ADAMTS12
SNHG20 EHD1 BNIP2 NDUFS2 SAMD13 FARSA TRIM55 SPINK4 NSMCE4A HTR7 GFM2 ENSG00000259522 CEP290 EIF3E RBM4B ENPP3 DRGX UBTF CPAP TVP23B MIR4522 PSKH2 AC068473.5 ZNF446 SNORD60
MOGS ENSG00000223475 CLK2 LOC124903670 CDH24 LDLRAD3 RN7SL774P ASXL1 LOC105374235 DOCK11 PGAP1 ATP6V1G2 KMT5A CUEDC2 MAT2B LOC105370777 VAX2 GPATCH8 LINC03008 CTNNA2 ENSG00000273217 ZNG1E IL6ST ERO1B HTR3A
RPL27 ENSG00000255292 USP3-AS1 CABYR ENPP2 RRM2P2 NFAT5 PIMREG ATP2A3 HYI-AS1 TMEM14B-DT ZNF32 SEL1L2 PRSS56 IRAG1-AS1 SLC25A12 AKAP19 UQCRQ DIAPH1 NR2F1 BCLAF1 ENSG00000277752 ENSG00000256810 CCAR1 PHC1
SNAI1 CPB2-AS1 AHNAK SLC25A23 TGFB1 RB1-DT BCKDK MIR4462 RHPN2 CCNI2 TLE1 ARMC12 CABLES2 NHERF1 TET3 PPIP5K2 RELCH GNA13 AADAT AL137009.1 BRPF3 ZNF79 RPTOR ENSG00000272562 ADAT3
TSLIG3B TEF SLC6A2 ARHGAP21 EEPD1 ZNF529-AS1 MAP3K13 PTDSS2 ACAD10 BPGM EPHA2 LASP1 MFAP1 AP2S1 ASB8 THEM4 NKTR EEA1 RN7SKP196 HSP90AB1 SF3B4 RALGDS CCDC47 USP30 ENSG00000272192
CACNA1B ISLR2 SLC25A37 ZNF324 ATG14 VEGFA ENSG00000242759 AC092675.1 NOP2 MIR4289 ZPLD1 RPGRIP1L BRAF LNPEP ENSG00000237854 FAM220A FIGN TK2 ENSG00000227775 EXOG ENSG00000283619 ENSG00000279491 MPI PCOLCE ADAMTS1
GGA1 AKT3 SLC6A12 AARS1 SAP30L-AS1 RNU4-1 EP400 CCDC169-SOHLH2 ANKRD36B RGS8 ENTREP2 F7 C1orf216 RRP1 NAPG MEGF8 ENSG00000280987 SPECC1-DT AC004771.3 APBA2 UBA1 INO80B AC242426.3 LOC105369167 PBRM1
LOH12CR2 RIBC2 IPPK TOM1 AC074032.1 ADPRS NMRAL1 KANTR YTHDF1 SLTM MRPL44 ORC1 WDR59 ACO1 ARHGAP10 DNAAF1 PDK2 ILKAP FYCO1 PAWR PPP4R4 TNIP2 CCDC102A ETNK2 NPTXR
APTR ENSG00000240328 CCNY ENSG00000254348 OTOP3 RSRC1 SHISAL2A MCMBP ENSG00000280671 ENSG00000237054 ENSG00000234569 ENSG00000263934 DTNB ACACA NMNAT1 WDR53 APTX ENSG00000279446 SERPINI1 STRBP CPLX2 NDUFV1-DT USP8 ENSG00000217801 ENSG00000271849
ZGRF1 ZNF385A METAP1 NALF1 AMFR INPP5A IDI1 FAM66C REXO1 TG SOCS4 SH3GL1 BAG3 COPS7B ARHGDIA INO80B-WBP1 PIGQ MIR3154 FAM50A METTL25B HOMEZ ENSG00000267852 KCNH2 ANKLE2 ENSG00000213368
H4C3 BCL9L SEMA3C TENM4 INTS14 ZNF554 MIS18BP1 SEC14L5 ENSG00000239911 NR1H3 MIR4500HG SLX4 RXRG CFAP161 GSE1 ENSG00000255104 AKR1B1 TRMT112 S100A4 RNF220 TMEM79 USPL1 DNAJA2-DT AL034428.1 ENSG00000242147
TRAJ27 AC011466.1 QKI SNAPC3 ANKRD10 SMAD5 HCG9 ARHGAP19-SLIT1 ZNF837 CCDC134 RPL31P13 LOC100996660 SUGP1 CAPN14 DRC10 ENSG00000163156 ENSG00000229989 PRPF40B TRMT10C RPRD2 WRAP53 SNORD46 SPCS1 AC120024.1 IRF1
UNC5A SPDL1 ZNF180 NQO1 KEAP1 XRCC5 ZNF8-ERVK3-1 COX11 MED4 RDUR TM7SF2 GTF2F1 CEP20 LINC00575 HROB ENSG00000272721 MYO9A KAZALD1 ENSG00000234685 ITGB1 LOC101928796 CPNE2 LRRC71 AK2 SIL1
ENSG00000254789 KRT42P ZNF286A PKP3 IER2 RPL13P5 NSUN6 NME7 TGFB1I1 SNORA78 ENSG00000253590 FGD6 MISP3 FRG1CP LZIC AKAP12 COPS8-DT GOLT1B INHBA GNAI2 RBBP6 DDX42 GBA1 ZNF830 AIFM1
UQCC2 DGKG HNRNPA0 TAP1 RUFY3 ELAPOR2 GARNL3 H3C11 NECAB3 LNCOC1 ENSG00000279753 MPHOSPH9 GRK6 RBM39P1 ENSG00000230337 MAP1LC3B2 ELP5 DCLK1 MIR4681 POLR2I BIRC5 ACSF2 VANGL2 TLK1 RALBP1
ASPH ENSG00000279161 SRA1 TERF1 FAM120B RUVBL2 CCDC61 LINC01778 WSB1 MIR3178 NABP1 ENSG00000224441 AQP10 SMG5 LYRM4 C12orf76 WIZ NAA80 B4GALT1 ENSG00000229666 DRC8 AC010336.1 BORCS5 AMOTL2 YIPF5
ASF1B SCAND1 ABHD11 C6orf62 ZNF302 CCDC30 BBS12 ENSG00000267322 RAB40B BTBD9 CAMTA2 HIVEP1 NUP153 SEC22C MIR3188 H3C9P RPIA FGF9 RBFOX1 RNU1-38P ROGDI FBXL19-AS1 DYNC2I1 NTRK1 AC082651.4
SF3B6 MFN2 ENSG00000266441 COMMD6 CNTFR PSD2-AS1 MFAP4 ENSG00000249240 ETFDH SYN2 GNS ENSG00000226239 ZNF527 EIF5A2 ENSG00000255507 TTC1 SSTR3 WDFY3-AS2 RHOT1 PPP3CC GPS2 TFB2M RPS2 ZNF248 FMO4
ESCO2 LYPLA1 LINC01730 RAB6B GLB1L GATA3-AS1 GSTO3P MND1 HDGF IL11RA MAPT GSDME INHA PPIG VPS37B SERTAD3 ENSG00000282527 DNLZ CMBL ST6GALNAC2 AC073389.1 AIRIM OAZ2 TENT5B CPSF1
NUCB2 NDFIP2 UPK3B AL137246.2 CAPZA1 PLEKHM1P1 UBE2E2 ETV3 CAT TRIM52 NOX5 TAFA2 C1D UTRN RPS10 UBQLN4 MRPS27 GPM6A FBXW7 LOC124904695 NSD2 CHST8 PPP2R5A ANTKMT AFF4
